Organism: Homo sapiens
Source: Enrichr library DisGeNET
Set type: genes associated with a disease
Resource: https://www.disgenet.org

Genes (134):
- ABHD1 (abhydrolase domain containing 1)
- AEBP2 (AE binding protein 2)
- AFAP1-AS1 (AFAP1 antisense RNA 1)
- ALK (ALK receptor tyrosine kinase)
- ARNT2 (aryl hydrocarbon receptor nuclear translocator 2)
- ARTN (artemin)
- ASCL1 (achaete-scute family bHLH transcription factor 1)
- BBS2 (Bardet-Biedl syndrome 2)
- BCOR (BCL6 corepressor)
- BDNF (brain derived neurotrophic factor)
- CALCA (calcitonin related polypeptide alpha)
- CAVIN2 (caveolae associated protein 2)
- CD14 (CD14 molecule)
- CD34 (CD34 molecule)
- CDX1 (caudal type homeobox 1)
- CDX2 (caudal type homeobox 2)
- CHL1 (cell adhesion molecule L1 like)
- CLDN1 (claudin 1)
- CNTN5 (contactin 5)
- CNTN6 (contactin 6)
- COL6A1 (collagen type VI alpha 1 chain)
- COL6A2 (collagen type VI alpha 2 chain)
- COL6A4P1 (collagen type VI alpha 4 pseudogene 1)
- COL6A4P2 (collagen type VI alpha 4 pseudogene 2)
- CREBBP (CREB binding lysine acetyltransferase)
- CSGALNACT2 (chondroitin sulfate N-acetylgalactosaminyltransferase 2)
- CUL3 (cullin 3)
- CXCR4 (C-X-C motif chemokine receptor 4)
- CYP2B6 (cytochrome P450 family 2 subfamily B member 6)
- DHCR7 (7-dehydrocholesterol reductase)
- DNMT3B (DNA methyltransferase 3 beta)
- DSCAM (DS cell adhesion molecule)
- ECE1 (endothelin converting enzyme 1)
- EDN3 (endothelin 3)
- EDNRB (endothelin receptor type B)
- ELP1 (elongator acetyltransferase complex subunit 1)
- EP300 (EP300 lysine acetyltransferase)
- ERBB2 (erb-b2 receptor tyrosine kinase 2)
- ERCC1 (ERCC excision repair 1, endonuclease non-catalytic subunit)
- GABRG2 (gamma-aminobutyric acid type A receptor subunit gamma2)
- GAL (galanin and GMAP prepropeptide)
- GATA1 (GATA binding protein 1)
- GDNF (glial cell derived neurotrophic factor)
- GEMIN2 (gem nuclear organelle associated protein 2)
- GFRA1 (GDNF family receptor alpha 1)
- GFRA2 (GDNF family receptor alpha 2)
- GFRA4 (GDNF family receptor alpha 4)
- GLI1 (GLI family zinc finger 1)
- GRB10 (growth factor receptor bound protein 10)
- HOXB5 (homeobox B5)
- IARS2 (isoleucyl-tRNA synthetase 2, mitochondrial)
- IHH (Indian hedgehog signaling molecule)
- IL11 (interleukin 11)
- INMT (indolethylamine N-methyltransferase)
- ITGB1 (integrin subunit beta 1)
- ITPKC (inositol-trisphosphate 3-kinase C)
- KCNN3 (potassium calcium-activated channel subfamily N member 3)
- KIFBP (kinesin family binding protein)
- KIR2DS1 (killer cell immunoglobulin like receptor, two Ig domains and short cytoplasmic tail 1)
- KIR2DS4 (killer cell immunoglobulin like receptor, two Ig domains and short cytoplasmic tail 4 (gene/pseudogene))
- KIT (KIT proto-oncogene, receptor tyrosine kinase)
- KRAS (KRas proto-oncogene, GTPase)
- L1CAM (L1 cell adhesion molecule)
- LINC00327 (long independently transcribed non-coding RNA 327)
- MBTPS2 (membrane bound transcription factor peptidase, site 2)
- MIR141 (microRNA 141)
- MIR146A (microRNA 146a)
- MIR192 (microRNA 192)
- MIR195 (microRNA 195)
- MIR206 (microRNA 206)
- MIR215 (microRNA 215)
- MIR218-1 (microRNA 218-1)
- MIR369 (microRNA 369)
- MIR483 (microRNA 483)
- MITF (melanocyte inducing transcription factor)
- MKKS (MKKS centrosomal shuttling protein)
- MT1A (metallothionein 1A)
- MTRNR2L12 (MT-RNR2 like 12 (pseudogene))
- NAA10 (N-alpha-acetyltransferase 10, NatA catalytic subunit)
- NHERF2 (NHERF family PDZ scaffold protein 2)
- NID1 (nidogen 1)
- NKX2-1 (NK2 homeobox 1)
- NLGN1 (neuroligin 1)
- NRG1 (neuregulin 1)
- NRG3 (neuregulin 3)
- NRTN (neurturin)
- NTRK1 (neurotrophic receptor tyrosine kinase 1)
- NTRK3 (neurotrophic receptor tyrosine kinase 3)
- PAX3 (paired box 3)
- PAX6 (paired box 6)
- PCDHA9 (protocadherin alpha 9)
- PHOX2B (paired like homeobox 2B)
- PIGV (phosphatidylinositol glycan anchor biosynthesis class V)
- PLAG1 (PLAG1 zinc finger)
- PLEK (pleckstrin)
- PROK1 (prokineticin 1)
- PROKR1 (prokineticin receptor 1)
- PROKR2 (prokineticin receptor 2)
- PSPN (persephin)
- PTCH1 (patched 1)
- RASGEF1A (RasGEF domain family member 1A)
- RBP4 (retinol binding protein 4)
- RBPMS2 (RNA binding protein, mRNA processing factor 2)
- RELN (reelin)
- RET (ret proto-oncogene)
- RIMBP2 (RIMS binding protein 2)
- RMRP (RNA component of mitochondrial RNA processing endoribonuclease)
- ROBO1 (roundabout guidance receptor 1)
- SALL4 (spalt like transcription factor 4)
- SCAF11 (SR-related CTD associated factor 11)
- SEMA3C (semaphorin 3C)
- SEMA3D (semaphorin 3D)
- SF3B4 (splicing factor 3b subunit 4)
- SH2B1 (SH2B adaptor protein 1)
- SIGLEC8 (sialic acid binding Ig like lectin 8)
- SIM2 (SIM bHLH transcription factor 2)
- SLC6A8 (solute carrier family 6 member 8)
- SLIT2 (slit guidance ligand 2)
- SNAI2 (snail family transcriptional repressor 2)
- SOX10 (SRY-box transcription factor 10)
- SOX2 (SRY-box transcription factor 2)
- SOX4 (SRY-box transcription factor 4)
- SRY (sex determining region Y)
- STC1 (stanniocalcin 1)
- STMN2 (stathmin 2)
- SUFU (SUFU negative regulator of hedgehog signaling)
- SVEP1 (sushi, von Willebrand factor type A, EGF and pentraxin domain containing 1)
- TCF4 (transcription factor 4)
- TCOF1 (treacle ribosome biogenesis factor 1)
- TTF1 (transcription termination factor 1)
- TYR (tyrosinase)
- UTP25 (UTP25 small subunit processome component)
- VRK2 (VRK serine/threonine kinase 2)
- ZEB2 (zinc finger E-box binding homeobox 2)

Gene list: Hirschsprung Disease
